Organism: Xenopus tropicalis
Source: Alliance of Genome Resources disease annotations
Evidence codes: IEA electronic annotation

Associated genes (2):
- alb (albumin): marker via orthology, IEA based on Alb (Rno)
- txnip (thioredoxin interacting protein): implicated via orthology, IEA based on Txnip (Mmu)

Disease: Reye syndrome
A syndrome characterized by acute brain damage and liver function problems. It has been associated with aspirin consumption by children with viral illness, although it also occurs in the absence of aspirin use.
Identifier: DOID:14525
Synonyms: adult Reye's syndrome; Adult Reye Syndrome; Fatty Liver with Encephalopathy; Reye's Like Syndrome; Reye's syndrome; Reye Johnson Syndrome
Parent terms: is a syndrome; is a Metabolic Brain Diseases; is a steatotic liver disease
